Pathway: Fluorouracil Metabolism Pathway
Species: Rattus norvegicus
Database: SMPDB, Enrichment Map gene sets
Identifier: SMP0000608
Note: members projected from human orthologs

Genes (1):
- Tyms (thymidylate synthetase)
